histone H3K18ac reader activity
Gallus gallus, Gene Ontology annotations

A histone reader that recognizes a histone H3 acetylated at lysine 18.

Identifier: GO:0140044
Parent terms: is a histone H3 reader activity
Aspect: molecular function
Evidence codes: IEA electronic annotation

Genes annotated directly (2):
- MLLT3 (MLLT3, super elongation complex subunit): enables, IEA
- YEATS4 (YEATS domain containing 4): enables, IEA
